Compound: 4-ethenylbenzenesulfonic acid
Species: Homo sapiens
Database: DSigDB
Evidence: text mining of abstracts

Genes named with it (1):
- CDSN (corneodesmosin): PMID 24206048, 21394908, 23802632, 22365675, 23092869, 22978605
